microRNA set: neutrophil chemotaxis
Species: Homo sapiens
Database: miEAA, miRPathDB GO Biological process mature

microRNAs (2):
hsa-miR-146a-5p, hsa-miR-199a-5p
